Organism: Homo sapiens
Source: GTRD 20.06 (part 1 of 5)
Method: at least one ChIP-seq meta-cluster of the factor in the promoter, -1000 to +100 bp from the transcription start site

Bound genes (14820):
ODR4, RNU6-942P, PARVG, CHST12, CCT6A, AUTS2, MAT2B, CLECL1P, LINC00467, MAGOH, ENSG00000278400, UTP15, COPS2, SKIC3, FGL2, PAX8, LINC00877, RNU6-37P, ZSWIM8, AC073842.2, TDP2, DSE, SLC23A1, NUP160, ENSG00000256825,
GATAD2A, ENSG00000279907, KAT8, HNRNPAB, ADM2, PWWP3A, PIWIL4-AS1, WWTR1-AS1, IGFL4, TLE1, RAP1GAP2, SLC16A14, ENSG00000261717, SLC31A1, SERF2, PRPF39-DT, ADGRG5, ADCY6, CMTM7, SPCS1, CBARP, GLTPD2, MAPK14, ARID4B, TMEM72-AS1,
PPP5D1P, SEMA6D, CCDC9, C16orf86, ENSG00000272205, RAB2B, GMFB, MIR4453HG, ENSG00000255254, CFL2, NLRX1, FUBP1, AC092667.1, ENSG00000257839, HAUS8, GPER1, ENSG00000267733, TFDP1, KDM4C, SNX8, ICMT-DT, STIM2, AC138207.4, PPM1L, ARHGAP31-AS1,
ENSG00000226386, SLC37A3, POLR2H, MORN2, PPP1R27, RALY, USP38, ENSG00000279137, SRSF7, INPP5F, BBS10, ESPL1, C19orf81, ATP10A, PIGG, EIF4A3, IDUA, ENSG00000204060, HSD52, RPS6KA6, ZFAND3-DT, ENSG00000241622, ENSG00000256028, U2SURP-AS1, NLK,
NIF3L1, RIMS2, PRPF40B, DNAJC13, NPC1, POLD3, CLCN6, ARPP19, ENSG00000259251, PPIG, RWDD3, LOC107986277, ERBIN, PTPRB, SRGAP3, REST, ENSG00000247373, ENSG00000186301, CATSPERQ, AC135782.3, TMED2, SOCS2, NDFIP2, ASXL1, PAQR5-DT,
ACE, KIF17, BAMBI, KIF11, LAMTOR2, LOC101927793, ENSG00000277986, CCR5, POGLUT2, FOSL1, ZNF652-AS1, XRN1, ENSG00000260572, PJVK, STXBP2, AATBC, PICK1, SASS6, AC084809.1, ENSG00000238123, MT-TL1, SIRPA, CD70, C14orf93, MRM2,
PDPK1, ENSG00000261202, SOCS5P2, ACBD4, AC112219.2, CACNA2D4, MFN1, TRIM44, AL390866.1, RABEP1, MINAR1, LINC02684, DYNLT3, EFNA1, ENSG00000233626, ENSG00000243974, ENSG00000248101, EHD2, AC106052.1, IQANK1, PLEKHM2, ENSG00000176124, ACOT7, CNOT4, RUSF1-DT,
DKFZP434A062, TSPAN14, SLC25A51, MT1E, TMEM41B, LHX6, GTF2A1-AS1, RAB23, AKT3, FCHSD2, CEP57, MED12L, SLC22A5, HES1, LINC00240, H2AZ2-DT, RNPC3, MRPL15, XPO6, ISG20L2, RAB5IF, TLE6, HDHD5, RUFY1, ATOSB,
AL354892.1, CADM1, CERT1, AC116634.1, GTF3C2-AS2, KCNJ15, AL390294.1, CHST8, BCL2L10, AC099811.5, LONRF2P1, MRPS7, BLOC1S6, SLC25A15, ENSG00000233058, GTF2E1, PLD3, KCTD19, ENSG00000264589, EPC1-AS1, AK3, IGF2BP3, LGI4, ZSCAN30, AC005256.1,
MADCAM1, LOC124907890, SMOX, SYNCRIP, TMEM161B, MILIP, OTX1, DNAH8, STAT4, CSMD3, SMARCA4, ENSG00000269646, ZNF132, GEMIN7, EDARADD, ENSG00000228175, ZC3H4, LAT2, ZNF776, FAAP24, SYPL2, PCOLCE, NACA, SNORA80B, PDE7B-AS1,
LITAF, KCTD12, TYW2, ZFHX2, LINC00933, GSK3B-DT, PACRGL, SCAMP2, COXFA4L3, DHRS4, PTCD2, TMEM267, H4C8, SNAP25, WSCD1, AC009487.3, CAPG, ADGRL1-AS1, FANCD2, CCNF, EIF4A2, ENSG00000223495, BORCS8, ENSG00000261071, HEY1,
SEC11A, AC080129.1, LDLRAD4, RINT1, MON1A, OPRK1, ZNF606, PRIM2, LZIC, DYNC1LI1, DDX18, LEF1-AS1, NAXD, EIF2D, SEMA7A, CYB5D1, ENSG00000256742, NANS, DCBLD1, NQO2, LNPEP, CDS2, EOLA2-DT, STK16, YPEL3,
SNORD14B, LOC124904154, GRM8, ZNF536, GPALPP1, GAS6-DT, AL121906.1, ENSG00000258569, AAMP, PIEZO1, SELENOI, CHCHD1, GOLGA5, EXOSC6, TIPARP, MIR3178, IDH1, CECR2, SDF4, CLSTN1, TENT5A, ZNF441, INHBB, SSU72-AS1, GPATCH11,
G3BP2, SMPD2, FCGRT, TAX1BP1-AS1, TBC1D8, RPSAP31, PAWRP1, NOL10, C12orf60, REEP3, AC005225.2, MON1B, UNC45A, ZNF689, ITGB3, ENSG00000226510, RGS10, AC099541.1, ENSG00000279601, ENDOD1, EXTL3-AS1, ADHFE1, RNA5SP283, MAPKBP1, DEGS1,
ENSG00000283515, NRF1, SNORD27, MC5R, TRAF1, FAM27B, DCTN2, ENSG00000249996, RBAK-RBAKDN, ADPGK, ZNF587B, ENSG00000124224, ZNF25-DT, ENSG00000170919, CRAMP1, ABL2, AC010542.4, CIC, SLF2, QTGAL, KMT2B, KCTD1, RCN1, NUSAP1, ENSG00000237298,
TNKS, AGBL5, PAK1, TPM2, ENSG00000148362, RWDD2A, TMEM223, HOXD1, RAB33B, MNAT1, MT-TP, ITPRID2, WSB1, LSM14B, GIT1, H2AC12, NCOR2, FBXO34-AS1, C8orf82, RNF113A, TRAF3, ENSG00000260000, BCAM, AP003064.2, RASIP1,
MAEA, AC016876.3, NBPF25P, ENTPD1, ATP6V1C1, LAMTOR1, ABHD17A, RASL11A, C6orf132, ODAD3, PRICKLE2-DT, ENSG00000225905, MIR23A, TAS1R1, SNORD18A, MAGI2-AS3, SNHG28, CHMP4B, SLC39A6, ZMYND12, ENSG00000270423, KHK, RXRA, TROAP, DRAM2,
PDP2, NRG3, CDR2-DT, TRAPPC13, CDKN2D, ENSG00000263809, SCAF4, ENSG00000280160, ENSG00000264668, LOC124904478, FBXO38, ZNF510, ALOX12B, ENSG00000228065, EIPR1, GBP2, TMEM248, SPATA2, COQ6, COPS9, PPP2CA, TMPPE, P2RY6, SNORD26, ZNF253,
SORT1, UBQLN1-AS1, AC133552.5, UST, RIOX2, PDGFA-DT, SYDE2, CCNG2, LRP10, CFAP97D2, CROCC, AP1M1, AC027281.1, LIN28B, SLC15A1, FAM217B, EIF2AK4, SMARCC1, TMEM179, GSTZ1, INA, ENSG00000267148, SLC43A3, MYB, CYP1A1,
DUSP7, SH2D6, BMPER, INVS, SCRT1, ST20, FAM120C, CACNB2, CD164, MIPOL1, LIMD2, APBB2, PIGB, PMP22, AHCYL1, TMEM74B, CTNNB1, PELI2, ZNF180, AC104695.4, TOX, SRCIN1, THRB, CATSPERD, ZFAND4,
RAB11FIP3, ENSG00000228262, ADCK2, GADD45A, ACADSB, ENSG00000271495, LOC124903629, ENSG00000260641, RBM4B, ENSG00000260742, MARCHF5, PEDS1-UBE2V1, USP44, TRIM33, GTPBP1, TAPBP, SH2B1, ENSG00000234336, KDELR2, PTPRN, TOP2B, PLBD2, ENSG00000270673, PRKX, RPAP2,
ACADL, EXOC2, GCC2-AS1, EIF4E2, SNRPF-DT, KLF14, TYK2, CEP44, SEPTIN11, TFAP2A, RAB18, ENSG00000278876, PPP3CA, ENSG00000271609, FAIM, ETNK1, ENSG00000278454, JMJD1C-AS1, KCTD17, TBC1D31, ZFYVE21, GPRC5A, CENPK, RASSF7, MIR4650-1,
TNS2-AS1, WWC2, CIP2A, CMIP, CALB1, INPP5E, TMEM94, AC012313.9, ARSK, SCIMP, ATP6V0C, HDAC1, PRRC1, LINC00847, BCAS2, ECHDC2, SMG6, FAM168B, CEP19, TEAD3, SLITRK4, UBE4B, RYR3, ZC3H3, SOX21,
AC008555.3, MTDH, CXXC5-AS1, POU3F1, RNF216, GTSE1, RPSA, ZNF226, CMTM3, FIP1L1, CTSA, ENSG00000282413, DBI, MT-TH, NPAT, NCKAP1, AC018761.3, ENSG00000255104, TMEM52B, MAP1LC3B, C9orf163, RCCD1, OTUB1, NAMPT-AS1, ZNF250,
XK, GABPA, CHST14, SLC12A5-AS1, ERI1, ODC1, NOTCH1, VPS51, GATD1-DT, EVI5, EIF5A, ETV1, ZCRB1, USF1, CSNK2A2, SERTAD1, LPIN2, POLR3F, ENSG00000274310, DDX21, GPR157, TMEM201, NT5C, ALYREF, TCEANC2,
CCDC144NL, ENSG00000264920, ENSG00000220804, ZNF787, LOC107984948, AC008763.1, EIF4G2, AP001432.1, ZNF8, MINDY2, UBE2V1, TM6SF1, TMEM117, IFITM3, PACS1, TATDN1, AL513523.4, TMEM268, HUNK, TXNDC12, SPATA17, HIKESHI, SRSF2, RNASEH2A, GALK1,
ZNF554, FBXO33, ARHGAP15, TTC17, SEH1L, VAV3-AS1, GPR156, JTB, UBXN2B, DNAJB12, TSPAN5, LINC02226, KAZN, KRT78, TMA16, MPP1, SLC2A1-DT, SLC22A23, RNF34, SLC49A3, VOPP1, ENSG00000237980, DNAI1, ENSG00000237301, ZFP30,
SLC50A1, NUP93, GDF9, RPL22L1, MBOAT2, ZNF892, TEAD2, KRT7, PSMB4, CEBPB-AS1, SOAT1, MON2, SNORD42B, ADH5, OXA1L-DT, AIG1, MCL1, NR1H2, CCDC6, DHX32, IFT38, DCTN1, ZNF511, SCARB1, GIHCG,
GCC2, ACKR3, GTF2H5, UNKL, GAS2, CNR1, SHFL, AHCTF1, TWIST1, RANGRF, MIATNB, TSPYL2, ZNF276, FOSL2-AS1, ENSG00000267416, GPR137C, RNPC3-DT, ZNF830, AL355001.2, TMBIM6, SUCLA2-AS1, RPL10A, ENSG00000280187, AP000347.2, MIR4537,
KLHDC8B, TCP1, HSDL1, AL138995.1, HDIP1, PKD1P6, ENSG00000205464, FZD4-DT, LSR, GLUD1P2, CAPS2, TYROBP, ZNF614, ATP6V0B, TMTC2, LRP5, AC093677.2, ZNF691-DT, LOC124900193, ENSG00000255513, IL7, UROD, HOMER3, ULBP3, ATF2,
AC005540.1, MECOM, CENPM, PPA2, TBC1D19, PRMT2IP, RIMS1, SYNE1, ENSG00000225422, SAMD13, TPRG1LP1, TEX261, LOC105371559, SCARB2, TEPSIN, WNK1, TBL1X, PTGS1, PNPLA7, HNRNPM, MRPL48, YOD1, ADSS1, L3MBTL4, ENSG00000279691,
VPS26B, RASSF1, COX6B1, RPL17, TMEM135, HCG27, DRAP1, AGAP3, ZNF432, CPD, ENSG00000267319, FABP3, ENTPD8, FAM20B, CDC42SE2, DIAPH3, AP3D1, AP4M1, P2RX1, RNU7-95P, SLC4A3, IQGAP1, DLG1-AS1, LOXL1-AS1, BRMS1,
NPDC1, TMEM130, THYN1, ENSG00000262728, ENSG00000265028, CDV3, GMDS-DT, DOK1, ZNF784, SQSTM1, HPS3, MAD2L2, TNIP2, DNAJC6, AC010729.2, ZFHX4-AS1, POPDC1, MAP3K7CL, TP53TG1, ENSG00000283189, RAPGEF1, LIN7A, TMBIM1, RASAL2, SKIC2,
DPY30, ENSG00000227014, ENSG00000270714, NCK2, ENSG00000275372, TSNAXIP1, DYNLT2B, ATP6V1G1, FGD1, TNFSF9, SPACA6, PAFAH1B3, ZFP14, RAB20, KIAA1191P2, RASSF4, PARP1, TRIR, MRPS5, MYRF, ATP5MK, MIR3665, EVI5L, UBR4, ENSG00000230091,
AARS2, DNER, ENSG00000267314, AC008738.3, ASAH1, PCED1A, WDFY1, PGGHG, SPAG9, PMS2CL, ZNF292, PAXIP1, IGFBP6, SLC25A46, GUCD1, AC096649.1, MTG2, DHX8, TSNARE1, AP000894.4, CENATAC, LINC03021, PROK2, PCDH1, CECR3,
ZFYVE26, RPL30P12, SMS, ENSG00000255760, MIR3936HG, SENP8, H2AC10P, ELAPOR2, ENSG00000261439, TMEM254, TYMP, FAM20C, ENSG00000234426, RXYLT1, GJC1, SMG8, WDR18, DEF6, ERCC1, SNRNP25, IER3IP1, KCNE3, TBC1D2, USB1, METRN,
RAD51B, RRP8, CREM, ENSG00000279227, KCNQ1OT1, SLC38A12, ARPC1A, IGHJ3P, CCDC85B, ZNFX1, PFKL, CLDN6, CUTC, ZNF84-DT, RNU6-947P, SBNO1-AS1, KRT10, EPS8L1, RPS2P32, VLDLR-AS1, AC008456.1, TUBD1, CCDC102A, TIMP3, CYTH1,
ENSG00000252011, SEPTIN7P9, TRCR1, ATP6V1F, ZNF287, ENSG00000228288, TRAF4, APLF, PSIP1, PREP, GPBP1L1, SYT14, TUBGCP2, UBR3, LYPD1, WASHC2A, FAT4, CEMIP2, TMEM198B, RPL6, NOVA1, LBX2, EXOC5, NADK, NBPF12,
RBM15B, ZNF22-AS1, RAD51C, FAM20A, EIF2B4, TMEM263-DT, CLK3, GLIPR1L2, ENSG00000267518, ENSG00000229647, SNORA48, ULK2, GSPT1, CFAP97, ANKRD13D, RNF130, USP7, MIR3913-2, WIPF3, SIVA1, USP10, LRFN3, ENSG00000247324, GAS2L1, EAF2,
APBB3, ERGIC3, VPS36, ZNF623, ZNF66, WDR45, ATP2C1, GLG1, ZNF768, SPIRE1, PAWR, ENSG00000235013, MRPL52, MEPCE, SS18, TUBA1C, ADGRG7, AC067751.1, NFE2L1, BRPF1, RGL1, ENSG00000257303, AP001363.2, PNO1, KLF13,
CRPPA-AS1, GK5, BEND5, ZBTB39, ENSG00000235214, LRFN5, RNU7-27P, TMPO, ENSG00000215838, SYNJ1, PSMA8, RRN3, TBC1D9, ZNF74, ENSG00000255966, RMDN1, MAZ, NT5DC3, DLGAP2, LINC02169, JRKL, CH25H, NFIB, DNAJC2, ENSG00000236677,
AMIGO2, ERP29, SRRM2, SYT9, TUBA8, SLC75A1, ENSG00000279673, AC022146.2, DAD1, TM4SF19-AS1, KIAA0513, RAB11FIP2, ERMARD, SLIT3, AC091564.6, CCDC117, PXDN, CHRDL2, H3P25, ZNF146, AC007405.2, SMCR8, BCCIP, ARL3, EEPD1,
SLC16A1, SNAI1, PRDM4, ENSG00000258325, AF127936.1, TMEM242, ENSG00000224465, WDR5B, SELENOH, GSDME, SEMA6A-AS2, NDUFAF4, OLR1, ATP6V1E2, ENSG00000235042, CUL5, AC100778.3, XKR9, AL158211.3, LINC01730, TTLL9, ENSG00000277502, APPL1, BAP1, DAPK1,
TRA2A, USP42, DYNLRB2, ENSG00000244239, ANGPTL6, NHLRC2, EFNB3, AL138885.2, PECR, ENSG00000225938, LINC00680, GTF3C4, ENSG00000250770, CFD, ENSG00000253794, TRIO, RFESD, FLJ38576, STOML2, ACP7, ATRAID, ENSG00000261485, ENSG00000255166, ENSG00000269032, KLC2,
ZNF224, ANKRD53, EPHA5, SCAI, MANEA, ANK1, ZNF639, IDI1, MAPK9-DT, HIVEP2, SHPRH, PRXL2B, SMURF1, KLLN, RITA1, ECSIT, MORN1, NEIL2, PPM1D, STK32C, NFIX, ALPL, FERRY3, LOC105370921, SUPV3L1,
MRPS30, LRRC8E, CORO1B, RNA5SP18, BUD13-DT, GPAT4, CPNE2, RABEP2, HDAC4, PER3, ENSG00000268061, CFAP58-DT, GAGE13, MTOR, AL359258.2, CYP46A1, STAT4-AS1, SLTM, NT5C3A, ABCA4, GADD45G, BTBD3, ABCB10, ACTR3, PDE2A,
TOPBP1, WDR1, UFL1, ENSG00000272524, LRRC51, HNRNPUL2, VPS50, GSKIP, AKTIP, CHD1, SLC25A32, ENSG00000261553, HIST2H2AA4, MTND6P4, HIP1R, FFAR4, CDKN1B, SDE2, HECTD3, ZDHHC24, ENSG00000273046, CCDC71, HSPH1, SMIM12, SLCO4A1,
CLEC10A, HSPA14, NALF2, SEPTIN9-DT, APOE, TOM1L2, MLLT10, SLC66A2, NXN, CNTNAP2, TRIM67, TOR1AIP1, MPHOSPH10, AL360270.3, GALNTL6, PPM1A, SLC39A13, HSD17B1, SAMD4B, MIR4487, AC013565.3, MCRIP2, HDGF, CAST, PCBP2,
KLHL20, LBX2-AS1, PGBD5, ANAPC2, PARP16, NKRF, MIR4479, LINC02800, OR8X1P, IQCK, AC132872.1, CPLX2, LSM8, PTCH1, SLC25A16, CT62, ASNSD1, AC073050.1, SNORD4A, SNORD46, UBP1, AP001496.2, HRK, PC, ARRDC3,
TYW1B, NOX4, HDLBP, AKAP8L, CSKMT, ZCCHC2, AL138762.1, BRCA2, MED13L, ENSG00000181741, ZNF252P, CCM2, DUX4L17, AQP3, MINDY3, P3H1, IST1, PLEK, IL10RB, HOMER1, AC008735.1, SCUBE2, NMD3, PEF1, ENSG00000257052,
ENSG00000271784, ACHE, CLPP, ENSG00000167807, RNF216P1, AC068418.1, TFAM, HSF1, FRY, MROH8, TMEM132B, FAM89B, PTMA, ENSG00000257319, LOC124900275, EIF1, AL050403.2, NUP214, AC116036.2, FADS1, ZNF487, CLCN2, TOLLIP, ARL4C, SPATS2L,
CEP68, ZDHHC14, ISG15, AC011468.5, CYP1B1, SNX17, SLC27A4, KAAG1, HINT1, VCPKMT, CYSTM1, RPS21, XPNPEP1, AC005614.1, DMTF1-AS1, VEGFA, KCNMB4, TIPRL, MTA1-DT, HCP5, TMEM38A, ADAM23, GDF15, SAE1, MS4A1,
IL4, AC007527.1, SARAF, TMEM183A, STXBP4, ATP5F1C, MYEOV, TMEM52, ENSG00000272139, LTB4R, ENSG00000269388, PRAC1, TMEM230, PNRC1, POU2F2, YAE1-DT, FAABTP, ZC3HAV1, EXD1, EXOSC4, AC006483.2, ENSG00000277072, KIFBP, NUMBL, C9orf43,
ITPKB, VSNL1, CBLL1-AS1, FUBP3, ENSG00000230068, GNA13, CYB5D2, PLS1, NOMO1, FAM111A-DT, ENSG00000227110, MCTP1, LOC105376060, TBXAS1, CIDECP1, NKX6-1, SORL1, VAT1, SLC38A10, NR2F6, TAB2, PRR36, SPPL3, SH3PXD2A, ENSG00000258256,
AK5, ENSG00000271938, NAT16, OTULIN, ENSG00000272297, ENSG00000283299, ZHX2, TRIM9, KIFC2, RASSF5, CCPG1, MEX3B, TSSK6, CPEB2-DT, ECH1, IFNLR1, ABTB1, NPIPB4, ENSG00000233396, RERE, ENSG00000266865, AVPR2, KLHL24, AC104532.2, NUBPL,
PDHA1, ENSG00000223508, EOLA2, UNG, CDC20, RBM47, BAG5, NUDC, ENSG00000272455, ENSG00000224321, RNF213, TTC9B, DAGLB, TRNAU1AP, PPP1R13B, PCSK5, ZW10, WSB2, CFAP418, SDK1, PLEKHH1, MID1IP1, RAB3IL1, ADRB1, EIF4B,
DOCK3, AL136131.2, LINC02328, NONO, NUCB1, ENSG00000214900, AC100797.1, ENSG00000243501, SCARNA13, CRLF3, ZNF423, ENSG00000188002, ENSG00000258633, IL18, KDM8, MFSD6L, FBXO5, KCTD8, STAP2, PDCD11, H2AC25, C1D, ECD, HBEGF, MIF4GD,
ENSG00000225981, ENSG00000263366, ADGRL3, RACK1, PPIL6, REXO1, HSP90AB1, USP49, UAP1L1, THSD1, WDR36, CDK8, ENSG00000237021, ARMC2, ENSG00000273782, RN7SL172P, LRRC8A, WDR11-DT, PTTG1IP, IFT70B, PDIA3, ENSG00000259066, MDGA1, OSBPL5, HSCB,
HNRNPK, PDGFD, WDCP, ATXN7L1, ENSG00000271576, KATNB1, CYB561D1, PCOLCE2, ENSG00000266302, THAP9-AS1, AGL, TAF2, SLC9A3-OT1, MTRES1, GCAT, ESAM, NFKB2, PLXDC2, RNF182, ESR2, NOL9, PPP6R2, LPCAT4, RPS27L, SEMA4C,
ENSG00000272662, RPL28, PLEKHA8, PHKB, UBE2E1, CCT4, CYP4V2, ENSG00000256951, INTS6, POLR2L, ENSG00000215790, SLC9B2, RBL2, CREB3L1, NEIL3, PTPN11, LOC388282, PIK3C2A, ANAPC10, CA12, NAA25, AC084018.2, ENSG00000266473, ENSG00000272057, ENSG00000200488,
COX11, UTP11, TFIP11-DT, ENSG00000280229, DGKH, ZMYM4, RBM6, IMP4, NUDT4, TPM4, C1QTNF9, SHANK1, LHFPL5, EIF3M, CDK2AP1, KLHDC4, MEIS1-AS2, ENSG00000260285, MED24, FOXJ3, CDCP2, AC093620.1, LINC00471, MRPL13, TMEM45A,
PYCARD, ENSG00000246095, ARPIN-AP3S2, DNAJA4-DT, PRSS12, DPF3, AL121890.5, NCEH1, CDC20-DT, AC087752.3, TXNDC5, ARID5A, NFE2, MBNL2, LTBP2, RGCC, ZNF354A, ENSG00000229559, ZBTB14, ERBB2, ZNF558, FRMD5, SEL1L2, DNAJC3-DT, CCDC183,
KCNS1, PUSL1, ACAP2, RNA5S17, AC010997.3, SNORD48, E2F3, EED, RNU4ATAC, CRLF1, UGP2, LAMC3, ENSG00000233797, ALDOA, SCAF1, CEP76, LOC101927609, P4HA1, SLC16A6, BLTP3B, ROM1, MIX23, ENSG00000279369, SNRPC, AC068580.1,
TNFRSF10D, ANGEL2, CDC37L1-DT, DCP1B, ENTREP2, SREBF2, SEMA5B, RRP1, QSER1, BCYRN1, TMEM128, UHRF2, RBPMS, AC115102.1, MT-ND4, H3C10, DENND5B, TM4SF1, ADAMTS17, ACTN4, MYO1B-AS1, TRIM26, EFCAB6, ENSG00000243347, LATS1,
SCG3, ENSG00000269243, ENSG00000283224, DSG2, AC245052.1, AP001189.5, EPS8, CDADC1, KCNS2, TMEM203, CACNA2D3, DIPK1A, RPS6KB2, DRC10, FANK1, ENSG00000249240, AC069213.1, PAXIP1-DT, SMC6, NAA50P2, ZFP28-DT, ENSG00000225407, MXRA8, STAG2, PRKAG2,
PHACTR1, PPP1R36, ZC3HAV1L, SNORD95, ENSG00000254929, AGBL3, DNASE2, HMGN3, C17orf114, AC016405.2, MPZL3, NDUFAF6, GALNT2, AC211476.2, PPOX, UBAP2L, RNU5A-1, PHLDA3, TXNDC11, CEP55, BET1L, CAPN2, C12orf43, MIR124-1HG, APOOL,
ST7-AS1, ENSG00000198948, CXXC5, P3H2, RAB30, ENSG00000277967, ENSG00000228393, PDSS2, ENSG00000228903, TRIM6-TRIM34, TNRC6C, AC010401.1, PPP1R12C, AC005746.2, GNAI1, ENSG00000256377, ENSG00000239569, KCNQ5, MIR425, AMACR, PNP, LAMTOR5, POLR2J3-UPK3BL2, DZIP1L, SLIRP,
OAT, NDUFA5P3, CAP2, RN7SL688P, GNB1, AC005224.1, RN7SKP141, LETM2, RTL8C, LINC02875, COPZ1, KLHL21, ZNF236-DT, TMEM150B, TSEN34, TTI2, DYNC2I1, NGRN, BATF, DGKZ, TUFT1, CHERP, PPP2R2D, TOM1, SPRTN,
ZNF300, HEG1, PRP4K, C1orf122, TANC1, FOXP2, ZNF573, IDE, PLEKHJ1, BCL2L1, MT2A, AC103724.3, MVB12B, MRNIP-DT, PAPSS2, ZNF230-DT, ARIH2, ENSG00000283010, PTAR1, DGKA, LINC02381, HS6ST1, PFKFB2, AC242842.1, DCAF6,
WNT9B, MTCL1, JUP, YTHDF3, ZNF57, DENND4B, FAM13A, ENSG00000243024, ZNF414, KMT2D, STAT6, AC008406.3, AP1G1, LMAN1, SEMA3C, ZFP91, RPL21, NRIP1, CCNYL2, NAGS, TARS1, ACTR3B, DNAJB14, DYNLT2, TPT1,
ENSG00000274874, METAP1, ENSG00000279886, CCN1, EPS8L2, UBE3D, OAS3, RSRC1, TRIP11, FBXO11, TSHZ3, BACH2, ENSG00000226465, TAPT1-AS1, TET3, STX8, AC012507.3, ENSG00000230658, ANKHD1-DT, MIR6720, FAM204A, BICRA-AS2, MMP17, ENSG00000262481, ENSG00000279075,
PEX3, CLOCK, NUDCD1, ARHGAP18, ENSG00000239969, CYP2E1, AC092944.1, ZSCAN18, ICAM3, RTN1, MTCO2P33, TSTD2, ENSG00000272104, FBXO28, VRK3, ECHS1, COPB2, PARD6B, ILF3-DT, SS18L1, KCNC1, MYO5A, IRX5, MARCHF6, PLCXD2,
ZNF532, NR2C2AP, RYR3-DT, GRIN2A, ENSG00000245750, BPTF, NCAPD2, SLC35F1, WLS, TMEM50B, CASC3, NR4A2, SETX, ENSG00000279689, KLHL22, LOC124900339, ENSG00000252211, TCIRG1, SNORD49A, NAPG, RTF1, DELE1, PDGFRA, AQR, ASNS,
BMS1, ME1, FBLN5, USP9X, CEP95, FXR1, VWA8-AS1, AL033528.2, PRCC, GRID2, FAM76B, OVOS2P, MFGE8, AC021016.3, YLPM1, NOL6, CHMP7, PGAP3, ENSG00000233871, HNRNPDL, LINC00682, AC080075.1, HDAC7, ATP5MC2, RALGAPA2,
CDKN2B, ACTR6, NEDD4, PFN4, TXNL4A, ENSG00000268267, UBALD2, ADCK1, C2orf92, LOC613206, CAPNS1, ZNF662, FH, DHODH, LRRC34, BCAT1, QKI, TMEM87A, NFKBID, COQ4, AP001178.1, SNORD100, MRPL20, GABRA4, GZF1,
CDK2AP2, TMEM179B, AC009133.4, PLIN2, VARS1, NUP188, TBX21, NOP2, LINC01336, EGLN1, GATAD1, AC017100.1, ENSG00000214999, SESN1, AC027031.2, MYL6, ZMYM3, CDC14A, BOD1, ENSG00000259424, C1orf53, KCNC3, AC004854.2, LINC01252, LOC101929494,
CCNL1, ZNF92, PRKCB, ELOVL7, ADPRS, SKOR1-AS1, KLHL32, CALM2, CHMP3, AC092295.1, AL138966.2, EGOT, SLC37A4, PIK3CD, AC034102.6, LOC105370532, HILPDA, RBM12B-DT, LINC01168, DDX3X, STAG3L1, LTAP1, ENSG00000266202, CD58, ASB2,
ABHD14B, RNVU1-22, KIAA0930, POLR2J, PUM1, AC009560.1, TACC1, SERHL2, ENSG00000272933, CHTOP, HM13-AS1, ANAPC1, CCDC120, CSNK1G2, TPX2, ZNF462, GIPC1, EIF5, TMEM214, BIRC6, TCAIM, VPS25, AC073314.1, ZDHHC21, TMEM167A,
SLC25A1, IER2, ZFAND2A-DT, TLN2, KEAP1, DNTTIP1, NAP1L1, CIART, ENSG00000203706, ENSG00000254635, DUSP14, ALDH1A3-AS1, HS6ST3, PSMD8, CRPPA, LYNX1, NBPF26, ENDOG, ENSG00000259826, LYAR, FZD2, PPP2R5B, ZNF610, MAN2B1, CCDC159,
SNORD54, ARCN1, DIXDC1, CCDC57, VAX2, LINC01115, CLN8-AS1, NIPAL1, MTCO1P52, HSD17B11, MIR4740, SNX24, BCL2L11, C19orf48P, TCEAL3, LOC105371240, ZNRD2, AC011500.3, CHML, TPD52, TMEM217, DDIT4-AS1, CDK18, ATP5F1B, TEN1,
MYORG, ANKRD20A11P, VRTN, AP006621.1, ATG12, GKAP1, ARHGEF26-AS1, IFNGR2, UCKL1, TTLL6, SNORA50C, NR4A1, EMILIN2, DTX1, PIGP, GNE, ZNF605, ENSG00000260213, LINC02352, TOMM20, MATN2, MFF-DT, EIF4E, FOXK2, DENND4A,
RASGRF1-AS1, GAREM2, MAF, COPB1, HYI-AS1, GATA6-AS1, SLC39A9, XYLB, MTLN, PATL1, ENSG00000277694, LINC01970, NFKBIB, PPWD1, FAM174A-DT, ENSG00000267699, ENSG00000223768, NDUFB5, ORC4, RPLP0P10, ZFAND3, MGLL, MLEC, TWSG1, YBX1,
RCN3, FAM169BP, PRKAA2, DAP, PNCK, CIDEB, UTS2B, ITM2C, CAPN14, PARK7, HARS1, UBE2J1, LGALS3, CAB39L, ENSG00000232412, ERCC6L2-AS1, ZNF721, RRP15, NNT, DCST2, TMPOP2, UTP18, RBM34, LINC00886, FAM199X,
XRN2, R3HDM2-DT, ENSG00000247199, MIR17HG, PLEKHG1, DCAKD, GTF2IRD2B, FAM86FP, KITLG, TTTY14, SEC61A1, TRNP1, STRN, SNX6, AC009166.1, NUTM2B-AS1, STXBP5L, BBX, ZIC1, DOK6, MGAT2, PCNA, LTV1, MUC12, MICALL2,
SLC25A17, MAN1A1, SNORA26, RTN4RL1, MIR9-3HG, PRKCH, FLI1, SELENOF, CDC25B, RNY3P11, ENSG00000259953, SIX6, ENSG00000188280, S100A2, SNORA75, ZNF575, AC007250.1, C17orf100, AC096920.1, FCHO2, KCNN4, ZNF747-DT, AC096536.2, MIR6825, SPG21,
SLC19A1, LHX1, DEDD, ENSG00000267322, LOC124903852, ENSG00000265342, LINC01816, TRAJ30, NDUFB7, XXYLT1-AS2, VPS13A-AS1, SEPTIN1, CEP63, BRD2, NCAPH2, RNF139-DT, AC079313.2, MTR, H4C4, SRRM1, AURKB, SF3B1, MYOM1, RNU5F-1, C8G,
KRR1, SMURF2, MIR7111, ENSG00000215447, ENSG00000230918, ENSG00000272645, B3GAT2, PCAT7, FOSB, AC079610.1, GEMIN4, MAP2K5-DT, RPL4, ARAP1, UBE2J2, SRSF1, MIR5700, ENSG00000279446, GADL1, KCNH8, ATP13A3, EEF2, KIAA0825, ENSG00000159247, COL19A1,
SLIT1, GFI1, ENSG00000234233, IQCB1, OSMR, ABTB3, FGF12-AS2, CEBPZ, TIMMDC1, SF3A3, MXRA7, PANK2, KLF5, EDF1, IFIH1, ELP5, DVL3, HSPA5, TMEM132A, AC040914.1, ADAT2, EXT1, GRIN1, RANBP9, MIR933,
KHDC4, CLCC1, NINJ2-AS1, TP53TG5, FNTB, GOPC, FSCN1, CDC27, RBBP4, ENSG00000258655, METTL27, PRR5L, CAMLG, MAP7D1, CHIC2, POLR1A, DGKG, CNTN6, ENSG00000269473, MTSS2, ENSG00000234784, COX10, HEATR6, THBS4, NBN,
PPP1CA, LARP6, FAM3C, VCL, MIR4736, MTMR4, CPT1C, FGFR1, CHILL1, SPRY4, FLYWCH1, TANK, HAND2, LETMD1, LAMTOR4, CAND1, INSIG1, DZIP1, AC003991.1, CPSF4, AL049648.1, SLC35B2, ENSG00000277542, BORCS5, ATG5,
MIER2, AL161669.3, ENSG00000236021, RASGRP4, POM121, MSC, CADM2, BTG3, ADGRL2, ENSG00000253633, LSM2, SUGT1P4-STRA6LP, HLTF-AS1, HUWE1, MX1, ENSG00000278982, MIR3155A, RDH10, PEPD, ENSG00000231294, GPSM2, AC012306.2, CBLL1, GPR78, RFX2,
KIAA1191, ATP5PDP1, VGLL2, ENTR1, DSCAM, PRXL2A, ALDH5A1, ST6GAL1, AC017083.2, BEAN1, RPL23AP5, YY1, HOTAIR, SP8, ENSG00000282527, ZNF428, MBD3, B3GNT7, ALDH18A1, OBI1, SLC35E1, KCNC4, WWOX, INCENP, C22orf39,
KAT5, PTPRC, RPAIN, ENSG00000248587, ZNF18, ENSG00000233098, PTENP1-AS, INPPL1, RTN4RL2, PCDH9, AC018553.2, SPATC1L, FABP5P5, ST3GAL1, MOV10L1, ENSG00000273269, ENSG00000236255, ALG9, DEPTOR, ANO8, AC145285.3, FBXL20, G2E3, SREK1, MYBPC2,
CHAMP1, MYBL1, AL449266.1, AC114956.3, INAFM1, COQ10B, SH3BGRL2, ADGRA3P1, C1QBP, ENSG00000227175, MAP7, ZNF667, MAML3, AC005785.1, ISOC2, BLOC1S5-TXNDC5, MYLIP, ENSG00000275945, ARMC10, AC024651.2, AKT1, ENSG00000271361, TRAFD1, ENSG00000265008, AL663074.1,
RNF13, CPSF2, GLCCI1, RRAD, PDE6B, SECISBP2, PDE3A, P2RY2, TAF1B, MIR548AW, NCBP1, RN7SL525P, BCKDK, HNRNPA1, PDHX, HYLS1, ZNF230, AC007563.2, TMEM37, PRKAR2B, PARS2, NUTM2A-AS1, ATP6V0A2, AP003419.2, KLHL25,
EHBP1L1, ARL16, TMEM132E, NDUFS7, SKAP2, LIN54, FAM161A, KRTAP1-1, B3GALT5, CLEC16A, PIM3, SPMIP8, SSR4, GAS5, ZNF674, SCO1, SNHG17, SMPD3, DCUN1D5, AL158151.4, PYY, BOLA3-DT, DPY19L3, ENSG00000271377, MLLT6,
SDHA, TBC1D30, MTCL3, CBX6, AC011257.1, GATA6, METTL2A, E2F6, PDGFA, ENSG00000257883, IGFBP7, IKZF5, SYT7, RARG, CDC7, HNRNPH2, UHRF1, ENSG00000275942, OLIG1, LARP4B, CKAP5, MAN2C1, AL139412.1, IAH1, FTO,
ENSG00000259775, CNOT7, AC040934.1, PARG, HSPA4L, ENSG00000258197, RPS27A, NSMCE1, CCDC86, YIF1A, PAXBP1, AKAP8, RANBP2, GIGYF2, PCNP, DACT1, KNOP1, ZCCHC7, NETO2, ZBTB24, TTC3, RPUSD1, PCYT2, NUAK2, GXYLT2,
URGCP-MRPS24, ABHD15, RSPH14, BFSP2-AS1, RGS6, MTMR2, CNOT3, TRAPPC4, ISLR2, AC114956.1, H3C7, CEP152, DNAJB9, WARS2-AS1, PLA2G12A, ENSG00000263963, LINC01159, NR1D2, SMAP2, CYB561, ZNF621, CAPN1-AS1, PTP4A1, PEX13, SPRED2,
ENSG00000248121, IP6K2, ENSG00000120709, DNAJC25, BHLHE40, H2BC15, MBD3L1, HARBI1, APMAP, IL18R1, UBL4A, TMEM14B, MMAB, MIR200CHG, ZNF426-DT, RFT1, RGS17, KANSL3, CLDN4, SLC7A8, TCF24, SNX25P1, FAM227A, AC104667.1, PRTN3,
CIMAP3, ACOT11, SLC38A11, ILF3, FBP1, MIR193B, MXD1, USP48, SPART-AS1, ELOVL3, RRP9, SFRP2, TTC21A, OTULIN-DT, STAT5B, HEY2-AS1, SPTSSB, RBM42, XPO1, HAT1, DCP1A, RAVER1, SLK, ENPP3, SRRT,
PRPF31, NEK4P2, AFF4-DT, HOXC9, AP001453.1, CT75, FZD1, ENSG00000280129, DYSF, BTG2-DT, PPM1N, ZNF71, NKILA, ADAMTS1, NPAS3, INAVA, PPP2R3B, RCAN1, ENSG00000214077, TUBG1, RABL3, IARS1, MAP3K5, TRIM59-IFT80, SRRM3,
CACNA1H, ENSG00000267778, ADCY6-DT, ACAT1, THEM6, SLC9D1, ENSG00000262583, HK2-DT, PPP1R7, ITGB2, DOK2, ENSG00000273571, MRPS16, MKRN2, DDX39B-AS1, GARRE1, LINC01410, ENSG00000260219, WDR13, MARCHF2, ENSG00000214546, FGF9, LIN9, SHOX2, SCAND1,
MCAT, RAPGEF3, NFX1, SPTSSA, NKAIN2, SP1, MARF1, ACAD10, BAZ1A, PPP1R42, DGUOK, PTH2, CAMSAP2, SART3, AC005786.2, ENSG00000278966, AC110285.5, ENSG00000270705, PEX1, KRT18P55, MRPS27, PTPN7, ZNF311, ZBTB17, RB1CC1,
HSPA8, CARMIL1, ZBTB38, SPACA9, CHURC1, FOXN3, GSEC, VASP, C9orf85, SRPK2, ENSG00000245958, RELA, COA1, DRC9, NOL4L, FRMD3, RNF157-AS1, MEF2C-AS2, TTC28, TMCC1-DT, SLIRP-OT1, ENSG00000228432, RNF157, IFT27, TMC6,
TSC1, KIF18A, BACC1, INTS3, SPSB1, ENSG00000259687, JMJD8, KANK4, SATB2-AS1, IPO4, FMN2, UBE2L6, ENSG00000227775, AC092117.1, LRRC40, NKAIN4, CD86, ROPN1L, ENSG00000272086, KIF6, TM9SF3, PRSS16, RPS4XP16, TRIM69, TMEM186,
AC091133.3, MS4A3, RNU6-2, OTULINL, ARFGEF1-DT, TRIB2, ENSG00000272869, COPS8, TRAF5, DACT3-AS1, STX3, ELAVL2, RNU5E-1, RHEX, PRRG2, MS4A7, LRRC56, ZHX1-C8orf76, ASH2L, FOXN4, RAD51AP2, LAMA1, ANKRD37, AC119427.1, SLC20A2,
SCGN, AC027449.1, XPA, CFAP20DC, RNF14, SFPQ, RNF144A, POLR3A, GLI2, ENSG00000269921, ZNF785, ROR2, IFNAR2, PSMD6, DET1, IGF2BP1, RPS10-NUDT3, RRP12, LOC100996660, NCOR1, OPN3, MDH1, AC097532.2, ENSG00000222604, SLC2A3,
NIPBL, PSMF1, ENSG00000205622, USHBP1, MRPS30-DT, LUM, EFNB2, PNPLA8, AC003102.1, FAM88B, MALT1-AS1, CYB5R5, PHACTR4, RUNX2, GCAWKR, LIMS1, RPL35A, TAGLN2, ENSG00000231856, RPL7L1, SET, ZNF10, UBA5, MUC20, DAB1,
RHOBTB3, GSTA4, PNRC1-DT, LOC124902108, MPZL1, CMPK2, TBXT, ING3, GAK, SETD1A, PARPBP, TRIM23, SLC5A6, FOXM1, CANX, CNIH3, PRMT3, PSMA1, EYA3, P2RX4, APOBEC3G, MMS19, HIST1H3C, BDNF, SEZ6,
IGFBP5, MBD2, USP36, USP6NL-AS1, WNT7B, NIBAN3, ABCB9, ARHGDIB, COX4I1, ENSG00000272710, TXNRD2, CBX8, AC005486.1, PCSK4, FMC1, GVQW3, AC010761.2, ZFX, NAPA, LENG1, ENSG00000264443, BLTP2, COL12A1, RAB35, POLK,
UBTD2, ANKRD36, KIFC3, SENP5, ERAP1, CATSPER2P1, LINC02391, EVI2B, GOLGA4, ZNRF1, FBL, UBE2R2-AS1, NDUFC2, SCAMP4, FOCAD, HCFC1, EN2-DT, GLI3, ZNF488, RBM27-POU4F3, RBM33, SLC12A2, LAMA2, DEPDC1-AS1, NHSL1,
ARID1A, FAM41C, STAM, CHRNA6, C12orf76, PRICKLE3, FAM78A, MTCL2, TPRKB, PLPP4, ENSG00000237947, ALG1, AL591845.1, TOX2, AC067750.1, DCTN5, GGCX, AL365295.1, RPP38-DT, LINC00237, ARK2C, ENSG00000271581, ENSG00000275948, AC103740.2, SLC7A5P1,
SEC62, NCAPG, HYI, BCAR3, LY6E, NTAQ1, CPM, OGG1, TIMM23, NCK1-DT, ZNF599, AC007384.1, MCF2L2, SAP130, CASZ1, RNF6, SPOPL, HLX, ENSG00000270069, PPFIBP2, DGCR6L, HMGA1, BIN1, PCGF5, SNHG11,
ZFYVE9, TLCD5, WDR87, TSSC4, GADD45B, HOXB-AS3, TYSND1, ENSG00000260584, ZMIZ1-AS1, AC099524.1, CFAP52, CDH4-AS1, PYGO2, KPNB1-DT, PSMD13, HVCN1, AC019131.1, MIR4659B, CPEB2, ZNF511-PRAP1, SLC44A3, DUSP15, RUFY2, MERTK, THADA,
CDH11, ANKZF1, GOLGA7B-DT, MIR5695, CCDC144A, ENSG00000223935, HS3ST3A1, SLC11A2, D2HGDH, CARMIL3, AC096631.1, TXNDC15, WNT10A, ENSG00000255679, SNORD12C, ENSG00000228293, USP43, THOC3, LINC02055, NLRC5, FOXP1, RAB37, SVBP, CNOT9, TARBP1,
RBM15, PCNX1, PCMT1, MIR27A, SLC7A10, LHX1-DT, STXBP1, FAM174B, TMEM14C, CNNM3, MCM3AP-AS1, AL132711.1, SFMBT1, FBXL15, ZKSCAN2-DT, WDHD1, NUP50, AC011445.2, GET4, MTND5P11, PIANP, CEBPA-DT, RPL39L, KLRK1, SUGCT,
HPS6, ZBED8, AC013394.1, HSPA1A, ERFE, MRPL58, PLEC, TRIM65, SOCS3, CROT, DYRK4, STXBP5, NMRAL1, LOC105373888, AEBP2, CCDC138, PRKACB, ARHGEF4, AL136301.1, TUBGCP4, VMAC, SSU72, ING2, ZNF107, MIA2,
CYP2A7, LOC105372480, AC015726.2, OGFOD2, TAF1D, CD44, LOC101928053, GALNT14, SNORA9, LRRC46, SDC3, RNY1, ENSG00000203761, LRRC4B, AADAT, DNAH7, H2BC20P, ZNF660, ENSG00000223475, ENPP2, ENSG00000271333, MIR1538, MRFAP1, ZNF112, HOXA3,
AC026471.1, FBXL22, ENSG00000226330, AC008443.3, AGPS-DT, EIF2AK3, IFRD1, DMGDH, SLC30A6-DT, SDK2, HBG1, CCDC69, FBXO22, PTEN, ENSG00000235159, NCDN, CFAP300, PHF23, B3GALNT2, ENSG00000229782, KCNJ8, AC079305.3, IDH3A, MSANTD3, LRRC37A5P

Factor: MLLT1 (MLLT1 super elongation complex subunit)
